Organism: Homo sapiens
Source: Enrichr library Rummagene signatures
Set type: gene sets mined from supplementary tables of open-access papers
Resource: https://rummagene.com/

Labelled down (36):
ALKAL2, CD200, CPXM2, DACT2, DPP10, ECM1, FGD5, GPX3, GRIA4, MIF, MT1X, MT2A, MT3, MYH4, NEFH, NELL2, NT5M, OTUD1, PDE4A, PDE6B, PHACTR1, PLEKHG4, PXYLP1, RETNLB, RNF144B,
SCG3, SDC2, SLC39A8, SORD, TBX19, THBS2, WASH2P, WASH3P, WASH4P, WASH6P, WASHC1

Set: PMC8455365-mmc2.xlsx-Comparison-32 Common Elements In B1 DOWN And B2 DOWN
Study: PMC8455365
